Gene set: cholinergic neuron(WBbt:0006840)
Species: Caenorhabditis elegans
Database: WormEnrichr library Anatomic Associations WormBase 2018
Set type: genes associated with an anatomical structure

Genes (359):
pig-1, tol-1, lgc-57, flp-11, tba-6, cfi-1, mab-5, eat-16, ins-10, ace-2, ser-6, unc-46, acr-2, rsy-1, trxr-1, glb-13, top-1, acr-15, ceh-43, unc-80, tsp-7, ccch-1, eor-2, mig-5, flp-17,
ceh-19, cat-1, sra-11, zag-1, exp-1, abcf-3, npr-1, npr-22, ast-1, twk-40, kal-1, acr-21, nlp-15, mig-10, glb-14, nhr-60, aho-3, F55C12.4, gbas-1, arrd-17, unc-38, ceh-24, ten-1, lgc-35, unc-36,
cysl-1, sox-3, scc-1, ser-3, lgc-55, rig-1, dop-2, unc-69, mau-2, lgc-58, crim-1, hlh-14, egl-1, rig-3, tap-1, sto-4, frpr-18, nhr-67, mig-1, egl-43, lin-52, unc-42, let-7, tor-2, unc-103,
oig-4, rsbp-1, sel-10, mec-15, cog-1, ceh-20, kvs-4, spp-3, unc-51, ntc-1, cho-1, baz-2, hlh-3, aak-2, lin-11, ceh-12, lury-1, gst-1, goa-1, calm-1, fmi-1, glr-2, glr-5, sup-1, gpa-2,
paqr-2, amx-2, unc-7, cdh-3, ida-1, ani-1, flp-5, gpla-1, pkc-1, sup-9, kcc-2, twk-43, glb-20, dop-1, rpy-1, riok-1, ddr-2, sec-24.2, flp-18, tig-2, syg-1, ppk-3, glr-1, magi-1, prkl-1,
ctbp-1, egl-5, ife-4, unc-53, tbb-4, ckr-2, lin-41, ser-7, acc-4, lin-39, madd-2, sphk-1, flp-1, cwn-1, ptc-3, abts-1, rig-5, nlp-9, enu-3.1, ant-1.4, gar-2, ant-1.3, C15C8.4, rig-6, inx-3,
nck-1, elpc-3, xrn-2, hlh-16, tyra-2, nssp-84, ret-1, unc-32, inx-8, egl-6, unc-3, mec-12, tbx-2, egl-17, zig-10, elpc-1, ptps-1, acc-1, kin-20, unc-14, lin-2, tba-1, che-7, nlp-21, pak-1,
ncam-1, ser-2, mec-6, lad-2, tmc-1, ric-19, egl-2, tyra-3, ric-7, lin-14, lin-29, pdf-1, lite-1, dhc-3, dop-5, gar-3, syg-2, sng-1, acr-14, did-2, coq-8, apa-2, egl-44, daf-1, fntb-1,
trp-1, mab-21, glb-1, ceh-28, mrp-7, igcm-1, dgn-1, egl-36, ncs-2, mab-9, mpz-1, dsh-1, mom-2, unc-63, ari-1.1, nlp-7, unc-47, flp-2, flp-12, smf-3, zig-4, flp-7, gpr-158, exc-7, msi-1,
efn-2, unc-93, efl-3, lim-4, egl-18, hmr-1, glr-4, ceh-16, lev-9, unc-6, glb-9, skn-1, nid-1, coel-1, egl-4, lgc-53, nlg-1, srab-12, sptf-3, bas-1, flp-22, gcn-1, vab-8, mec-1, unc-17,
F08G12.1, ace-4, madd-4, egl-21, egl-19, wrk-1, unc-86, lin-4, hum-2, unc-41, eat-6, sra-36, cam-1, ceh-13, ptl-1, pnc-1, twk-7, unc-4, unc-55, gpa-10, bnc-1, unc-16, inx-7, lgc-46, tph-1,
casy-1, gsa-1, unc-9, unc-77, rep-1, clh-3, gei-8, unc-2, unc-40, avr-15, ebax-1, ace-3, ags-3, srab-4, ccdc-149, acr-16, poml-1, inx-9, grk-2, pacs-1, gon-1, fax-1, del-1, ins-18, egl-47,
acr-5, egl-46, rig-4, C10C6.7, dyc-1, exc-9, irk-1, nanp-1, nlp-3, unc-129, vang-1, pag-3, nlp-1, acr-12, vab-15, flp-19, vab-7, dop-3, sdn-1, unc-73, dkf-1, ceh-17, itr-1, ntr-2, gbb-1,
plx-1, cca-1, mig-2, arr-1, eel-1, sro-1, mab-23, twk-13, sem-4, unc-8, nab-1, eat-20, glr-8, mig-13, ceh-34, plr-1, inx-13, puf-9, unc-76, unc-5, nhr-62, dbl-1, ulp-4, glb-10, add-1,
nhx-5, inx-12, npr-2, wwp-1, nlp-13, nra-4, flp-13, flp-21, pxf-1
